# nucleoside triphosphate metabolic process

Organism: Homo sapiens
Source: Harmonizome dataset GO Biological Process Annotations 2015
Set type: biological process

The chemical reactions and pathways involving a nucleoside triphosphate, a compound consisting of a nucleobase linked to a deoxyribose or ribose sugar esterified with triphosphate on the sugar. (Gene Ontology, GO_0009141)

Genes (99):
- ADA (adenosine deaminase)
- ADCYAP1 (adenylate cyclase activating polypeptide 1)
- ADK (adenosine kinase)
- AK1 (adenylate kinase 1)
- AK2 (adenylate kinase 2)
- AK3 (adenylate kinase 3)
- AK5 (adenylate kinase 5)
- AK7 (adenylate kinase 7)
- AK8 (adenylate kinase 8)
- AK9 (adenylate kinase 9)
- ALDOA (aldolase, fructose-bisphosphate A)
- AMPD3 (adenosine monophosphate deaminase 3)
- ATP5F1A (ATP synthase F1 subunit alpha)
- ATP5F1B (ATP synthase F1 subunit beta)
- ATP5F1C (ATP synthase F1 subunit gamma)
- ATP5F1D (ATP synthase F1 subunit delta)
- ATP5F1E (ATP synthase F1 subunit epsilon)
- ATP5MC1 (ATP synthase membrane subunit c locus 1)
- ATP5MC2 (ATP synthase membrane subunit c locus 2)
- ATP5MC3 (ATP synthase membrane subunit c locus 3)
- ATP5ME (ATP synthase membrane subunit e)
- ATP5MF (ATP synthase membrane subunit f)
- ATP5MG (ATP synthase membrane subunit g)
- ATP5MGL (ATP synthase membrane subunit g like)
- ATP5PB (ATP synthase peripheral stalk-membrane subunit b)
- ATP5PD (ATP synthase peripheral stalk subunit d)
- ATP5PF (ATP synthase peripheral stalk subunit F6)
- ATP5PO (ATP synthase peripheral stalk subunit OSCP)
- ATP6V0A1 (ATPase H+ transporting V0 subunit a1)
- ATP6V0A2 (ATPase H+ transporting V0 subunit a2)
- ATP6V0A4 (ATPase H+ transporting V0 subunit a4)
- ATP6V1A (ATPase H+ transporting V1 subunit A)
- ATP6V1B1 (ATPase H+ transporting V1 subunit B1)
- ATP6V1B2 (ATPase H+ transporting V1 subunit B2)
- ATP7A (ATPase copper transporting alpha)
- BAD (BCL2 associated agonist of cell death)
- CAD (carbamoyl-phosphate synthetase 2, aspartate transcarbamylase, and dihydroorotase)
- CHCHD10 (coiled-coil-helix-coiled-coil-helix domain containing 10)
- CMPK1 (cytidine/uridine monophosphate kinase 1)
- CMPK2 (cytidine/uridine monophosphate kinase 2)
- CTNS (cystinosin, lysosomal cystine transporter)
- CTPS1 (CTP synthase 1)
- CTPS2 (CTP synthase 2)
- DCTPP1 (dCTP pyrophosphatase 1)
- DGUOK (deoxyguanosine kinase)
- DMAC2L (distal membrane arm assembly component 2 like)
- DTYMK (deoxythymidylate kinase)
- DUT (deoxyuridine triphosphatase)
- ENPP1 (ectonucleotide pyrophosphatase/phosphodiesterase 1)
- ENPP3 (ectonucleotide pyrophosphatase/phosphodiesterase 3)
- ENTPD3 (ectonucleoside triphosphate diphosphohydrolase 3)
- ENTPD5 (ectonucleoside triphosphate diphosphohydrolase 5)
- FIGNL1 (fidgetin like 1)
- FXN (frataxin)
- GUK1 (guanylate kinase 1)
- ITPA (inosine triphosphatase)
- LDHC (lactate dehydrogenase C)
- MSH2 (mutS homolog 2)
- MT-ATP6 (mitochondrially encoded ATP synthase 6)
- MT-ATP8 (mitochondrially encoded ATP synthase 8)
- MT-CO1 (mitochondrially encoded cytochrome c oxidase I)
- NADK (NAD kinase)
- NDUFS1 (NADH:ubiquinone oxidoreductase core subunit S1)
- NIPSNAP2 (nipsnap homolog 2)
- NME1 (NME/NM23 nucleoside diphosphate kinase 1)
- NME3 (NME/NM23 nucleoside diphosphate kinase 3)
- NME4 (NME/NM23 nucleoside diphosphate kinase 4)
- NME5 (NME/NM23 family member 5)
- NME6 (NME/NM23 nucleoside diphosphate kinase 6)
- NME7 (NME/NM23 family member 7)
- NME8 (NME/NM23 family member 8)
- NME9 (NME/NM23 family member 9)
- NSF (N-ethylmaleimide sensitive factor, vesicle fusing ATPase)
- NUDT1 (nudix hydrolase 1)
- NUDT15 (nudix hydrolase 15)
- NUDT16 (nudix hydrolase 16)
- OGA (O-GlcNAcase)
- PKLR (pyruvate kinase L/R)
- PRKAG2 (protein kinase AMP-activated non-catalytic subunit gamma 2)
- RP2 (RP2 activator of ARL3 GTPase)
- RRM2B (ribonucleotide reductase regulatory TP53 inducible subunit M2B)
- SAMHD1 (SAM and HD domain containing deoxynucleoside triphosphate triphosphohydrolase 1)
- SLC25A13 (solute carrier family 25 member 13)
- SLC25A25 (solute carrier family 25 member 25)
- STOML2 (stomatin like 2)
- SURF1 (SURF1 cytochrome c oxidase assembly factor)
- TBPL1 (TATA-box binding protein like 1)
- TCIRG1 (T cell immune regulator 1, ATPase H+ transporting V0 subunit a3)
- TEFM (transcription elongation factor, mitochondrial)
- TGFB1 (transforming growth factor beta 1)
- TYMS (thymidylate synthetase)
- UCK1 (uridine-cytidine kinase 1)
- UCK2 (uridine-cytidine kinase 2)
- UCKL1 (uridine-cytidine kinase 1 like 1)
- UQCRB (ubiquinol-cytochrome c reductase binding protein)
- UQCRC1 (ubiquinol-cytochrome c reductase core protein 1)
- UQCRC2 (ubiquinol-cytochrome c reductase core protein 2)
- UQCRH (ubiquinol-cytochrome c reductase hinge protein)
- VPS9D1 (VPS9 domain containing 1)

Link: http://amigo.geneontology.org/amigo/term/GO:0009141
